# Kidney (part 3 of 6)

Organism: Homo sapiens
Source: Enrichr library Jensen TISSUES
Set type: genes or proteins expressed in a tissue or cell type
Resource: http://tissues.jensenlab.org/

Genes, continued:
GNAL, GNAO1, GNAQ, GNAS, GNAT1, GNAT2, GNAT3, GNAZ, GNB1, GNB1L, GNB2, GNB3, GNB4, GNB5, GNE, GNG10, GNG11, GNG12, GNG2, GNG4, GNG5, GNG5B, GNG7, GNGT1, GNGT2,
GNL1, GNL2, GNL3, GNL3L, GNLY, GNPAT, GNPDA1, GNPDA2, GNPNAT1, GNPTAB, GNPTG, GNRH1, GNRH2, GNRHR, GNRHR2, GNS, GOLGA1, GOLGA2, GOLGA3, GOLGA4, GOLGA5, GOLGA6A, GOLGA6B, GOLGA6C, GOLGA6D,
GOLGA6L1, GOLGA6L2, GOLGA6L6, GOLGA6L9, GOLGA7, GOLGA7B, GOLGA8A, GOLGA8B, GOLGA8K, GOLGA8N, GOLGA8O, GOLGA8Q, GOLGA8R, GOLGB1, GOLIM4, GOLM1, GOLM2, GOLPH3, GOLPH3L, GOLT1A, GOLT1B, GON4L, GON7, GOPC, GORAB,
GORASP1, GORASP2, GOSR1, GOSR2, GOT1, GOT1L1, GOT2, GP1BA, GP1BB, GP2, GP6, GP9, GPAA1, GPALPP1, GPAM, GPAT2, GPAT3, GPAT4, GPATCH1, GPATCH11, GPATCH2, GPATCH2L, GPATCH3, GPATCH4, GPATCH8,
GPBAR1, GPBP1, GPBP1L1, GPC1, GPC2, GPC3, GPC4, GPC5, GPC6, GPCPD1, GPD1, GPD1L, GPD2, GPER1, GPHN, GPHRA, GPHRB, GPI, GPIHBP1, GPKOW, GPLD1, GPM6A, GPM6B, GPN1, GPN2,
GPN3, GPNMB, GPR101, GPR107, GPR108, GPR12, GPR132, GPR135, GPR137, GPR137B, GPR137C, GPR139, GPR141, GPR143, GPR146, GPR148, GPR149, GPR150, GPR152, GPR153, GPR155, GPR156, GPR157, GPR158, GPR160,
GPR161, GPR17, GPR173, GPR174, GPR176, GPR179, GPR18, GPR180, GPR183, GPR19, GPR21, GPR22, GPR27, GPR3, GPR31, GPR32, GPR34, GPR35, GPR39, GPR4, GPR45, GPR50, GPR52, GPR61, GPR62,
GPR63, GPR65, GPR78, GPR82, GPR83, GPR84, GPR88, GPRASP1, GPRASP2, GPRASP3, GPRC5A, GPRC5B, GPRC5C, GPRIN1, GPRIN2, GPRIN3, GPS1, GPS2, GPSM1, GPSM2, GPSM3, GPT, GPT2, GPX1, GPX2,
GPX3, GPX4, GPX5, GPX6, GPX7, GPX8, GRAMD1A, GRAMD1B, GRAMD1C, GRAMD2A, GRAMD2B, GRAMD4, GRAP, GRAP2, GRAPL, GRB10, GRB14, GRB2, GRB7, GREB1, GREB1L, GREM1, GREM2, GRHL1, GRHL2,
GRHPR, GRIA1, GRIA2, GRIA3, GRID1, GRID2, GRID2IP, GRIK1, GRIK1-AS2, GRIK2, GRIK3, GRIK5, GRIN1, GRIN2C, GRIN2D, GRINA, GRIP1, GRIPAP1, GRK2, GRK3, GRK4, GRK5, GRK6, GRM1, GRM2,
GRM3, GRM4, GRM5, GRM7, GRM8, GRN, GRP, GRPEL1, GRPEL2, GRPR, GRSF1, GRTP1, GRWD1, GRXCR1, GSAP, GSC2, GSDMA, GSDMB, GSDMC, GSDMD, GSDME, GSE1, GSG1, GSG1L, GSG1L2,
GSK3A, GSK3B, GSKIP, GSN, GSPT1, GSPT2, GSR, GSS, GSTA1, GSTA2, GSTA3, GSTA4, GSTA5, GSTCD, GSTK1, GSTM1, GSTM2, GSTM3, GSTM4, GSTM5, GSTO1, GSTO2, GSTP1, GSTT1, GSTT2,
GSTT2B, GSTZ1, GSX1, GTF2A1, GTF2A2, GTF2B, GTF2E1, GTF2E2, GTF2F1, GTF2F2, GTF2H1, GTF2H2, GTF2H2C, GTF2H3, GTF2H4, GTF2H5, GTF2I, GTF2IRD1, GTF2IRD2, GTF2IRD2B, GTF3A, GTF3C1, GTF3C2, GTF3C3, GTF3C4,
GTF3C5, GTF3C6, GTPBP1, GTPBP10, GTPBP2, GTPBP3, GTPBP4, GTPBP6, GTPBP8, GTSE1, GTSF1, GTSF1L, GUCA1B, GUCA1C, GUCA2A, GUCD1, GUCY1A1, GUCY1A2, GUCY1B1, GUCY2C, GUCY2F, GUF1, GUK1, GULP1, GUSB,
GXYLT1, GXYLT2, GYG1, GYG2, GYG2P1, GYPA, GYPC, GYPE, GYS1, GYS2, GZF1, GZMA, GZMM, H0Y5Z1, H0Y6H1, H0Y6Q5, H1-0, H1-1, H1-10, H1-2, H1-3, H1-4, H1-5, H1-6, H1-7,
H1-8, H2AC1, H2AC11, H2AC12, H2AC13, H2AC14, H2AC15, H2AC16, H2AC17, H2AC18, H2AC19, H2AC20, H2AC21, H2AC25, H2AC4, H2AC6, H2AC7, H2AC8, H2AJ, H2AP, H2AX, H2AZ1, H2AZ2, H2BC1, H2BC10,
H2BC11, H2BC12, H2BC13, H2BC14, H2BC15, H2BC17, H2BC18, H2BC21, H2BC26, H2BC3, H2BC4, H2BC5, H2BC6, H2BC7, H2BC8, H2BC9, H2BW1, H2BW2, H3-3A, H3-3B, H3-4, H3-5, H3BPU6, H3BQZ7, H3C1,
H3C10, H3C11, H3C12, H3C13, H3C14, H3C15, H3C2, H3C3, H3C4, H3C6, H4C1, H4C11, H4C12, H4C13, H4C14, H4C15, H4C16, H4C2, H4C3, H4C4, H4C5, H4C6, H4C7, H4C8, H4C9,
H6PD, H7BYR5, H7C1X1, H7C4H0, HAAO, HABP2, HABP4, HACD1, HACD2, HACD3, HACD4, HACE1, HACL1, HACL2, HADH, HADHA, HADHB, HAGH, HAGHL, HAL, HAND1, HAND2, HAO1, HAO2, HAP1,
HAPLN1, HAPLN3, HAPLN4, HAPSTR1, HARBI1, HARS1, HARS2, HAS1, HAS3, HASPIN, HAT1, HAUS1, HAUS2, HAUS3, HAUS4, HAUS5, HAUS6, HAUS7, HAUS8, HAVCR1, HAVCR2, HAX1, HBA1, HBA2, HBB,
HBD, HBE1, HBEGF, HBG1, HBG2, HBP1, HBS1L, HBZ, HCAR2, HCCS, HCFC1, HCFC1R1, HCFC2, HCK, HCLS1, HCN1, HCN3, HCN4, HCRT, HCST, HDAC1, HDAC10, HDAC11, HDAC2, HDAC3,
HDAC4, HDAC5, HDAC6, HDAC7, HDAC8, HDAC9, HDC, HDDC2, HDDC3, HDGF, HDGFL1, HDGFL2, HDGFL3, HDHD2, HDHD3, HDHD5, HDIP1, HDLBP, HDX, HEATR1, HEATR3, HEATR4, HEATR5A, HEATR5B, HEATR6,
HEATR9, HEBP1, HEBP2, HECA, HECTD1, HECTD2, HECTD3, HECTD4, HECW1, HECW2, HEG1, HELB, HELLS, HELQ, HELT, HELZ, HELZ2, HEMGN, HEMK1, HEMK2, HENMT1, HEPACAM, HEPACAM2, HEPH, HEPN1,
HERC1, HERC2, HERC3, HERC4, HERC5, HERC6, HERPUD1, HERPUD2, HES1, HES2, HES3, HES4, HES6, HES7, HESX1, HEXA, HEXB, HEXD, HEXIM1, HEXIM2, HEY1, HEY2, HEYL, HFE, HFM1,
HGD, HGF, HGFAC, HGH1, HGS, HGSNAT, HHAT, HHEX, HHIP, HHIPL1, HHIPL2, HHLA1, HHLA2, HIBADH, HIBCH, HIC1, HIC2, HID1, HIF1A, HIF1AN, HIF3A, HIGD1A, HIGD1B, HIGD1C, HIGD2A,
HIGD2B, HIKESHI, HILPDA, HINFP, HINT1, HINT2, HINT3, HIP1, HIP1R, HIPK1, HIPK2, HIPK3, HIPK4, HIRIP3, HIVEP1, HIVEP2, HIVEP3, HJURP, HJV, HK1, HK2, HK3, HKDC1, HLA-A, HLA-B,
HLA-C, HLA-DMA, HLA-DMB, HLA-DOA, HLA-DPA1, HLA-DPB1, HLA-DQA1, HLA-DQA2, HLA-DQB1, HLA-DRA, HLA-DRB1, HLA-DRB5, HLA-E, HLA-F, HLA-G, HLCS, HLF, HLTF, HLX, HM13, HMBOX1, HMBS, HMCES, HMCN1, HMCN2,
HMG20A, HMG20B, HMGA1, HMGA2, HMGB1, HMGB2, HMGB3, HMGCL, HMGCLL1, HMGCR, HMGCS1, HMGCS2, HMGN1, HMGN2, HMGN3, HMGN4, HMGN5, HMGXB3, HMGXB4, HMMR, HMOX1, HMOX2, HMX1, HMX2, HMX3,
HNF1A, HNF1B, HNF4A, HNF4G, HNMT, HNRNPA0, HNRNPA1, HNRNPA1L2, HNRNPA2B1, HNRNPA3, HNRNPAB, HNRNPC, HNRNPCL1, HNRNPD, HNRNPDL, HNRNPF, HNRNPH1, HNRNPH2, HNRNPH3, HNRNPK, HNRNPL, HNRNPLL, HNRNPM, HNRNPR, HNRNPU,
HNRNPUL1, HNRNPUL2, HOATZ, HOGA1, HOMER1, HOMER2, HOMER3, HOMEZ, HOOK1, HOOK2, HOOK3, HOPX, HORMAD1, HOXA1, HOXA10, HOXA11, HOXA3, HOXA4, HOXA5, HOXA6, HOXA7, HOXA9, HOXB-AS3, HOXB1, HOXB2,
HOXB3, HOXB4, HOXB5, HOXB6, HOXB7, HOXB8, HOXB9, HOXC10, HOXC11, HOXC13, HOXC4, HOXC5, HOXC6, HOXC8, HOXC9, HOXD1, HOXD10, HOXD11, HOXD12, HOXD3, HOXD4, HOXD8, HOXD9, HP, HP1BP3,
HPCA, HPCAL1, HPCAL4, HPD, HPDL, HPF1, HPGD, HPGDS, HPN, HPRT1, HPS1, HPS3, HPS4, HPS5, HPS6, HPSE, HPSE2, HPX, HRAS, HRC, HRCT1, HRG, HRH1, HRH3, HRH4,
HRK, HRNR, HROB, HS1BP3, HS2ST1, HS3ST1, HS3ST2, HS3ST3A1, HS3ST3B1, HS3ST4, HS3ST5, HS6ST1, HS6ST2, HS6ST3, HSBP1, HSBP1L1, HSCB, HSD11B1, HSD11B1L, HSD11B2, HSD17B1, HSD17B10, HSD17B11, HSD17B12, HSD17B13,
HSD17B14, HSD17B2, HSD17B3, HSD17B4, HSD17B6, HSD17B7, HSD17B8, HSD3B1, HSD3B2, HSD3B7, HSDL1, HSDL2, HSDL2-AS1, HSF1, HSF2, HSF4, HSFX2, HSH2D, HSP90AA1, HSP90AB1, HSP90B1, HSPA12A, HSPA12B, HSPA13, HSPA14,
HSPA1A, HSPA1B, HSPA1L, HSPA2, HSPA4, HSPA4L, HSPA5, HSPA6, HSPA8, HSPA9, HSPB1, HSPB2, HSPB6, HSPB7, HSPB8, HSPBAP1, HSPBP1, HSPD1, HSPE1, HSPG2, HSPH1, HTATIP2, HTATSF1, HTR1A, HTR1D,
HTR1E, HTR1F, HTR2A, HTR2B, HTR2C, HTR3B, HTR4, HTR5A, HTR6, HTR7, HTRA1, HTRA2, HTRA3, HTT, HUNK, HUS1, HUS1B, HUWE1, HVCN1, HYAL1, HYAL2, HYAL4, HYCC1, HYCC2, HYDIN,
HYI, HYKK, HYLS1, HYOU1, HYPK, I3L0A6, I3L0F6, I3L0H9, I3L2F9, IAH1, IARS1, IARS2, IBA57, IBA57-DT, IBTK, ICA1, ICA1L, ICAM1, ICAM2, ICAM3, ICAM5, ICE1, ICE2, ICMT, ICOS,
ICOSLG, ID1, ID2, ID3, ID4, IDE, IDH1, IDH2, IDH3A, IDH3B, IDH3G, IDI1, IDI2, IDNK, IDO1, IDS, IDUA, IER2, IER3, IER3IP1, IER5, IER5L, IFFO1, IFFO2, IFI16,
IFI27, IFI27L1, IFI27L2, IFI30, IFI35, IFI44, IFI44L, IFI6, IFIH1, IFIT1, IFIT2, IFIT3, IFIT5, IFITM1, IFITM2, IFITM3, IFITM5, IFNA1, IFNA10, IFNA13, IFNA14, IFNA16, IFNA17, IFNA2, IFNA21,
IFNA4, IFNA5, IFNA6, IFNA7, IFNA8, IFNAR1, IFNAR2, IFNB1, IFNE, IFNG, IFNGR1, IFNGR2, IFNK, IFNL2, IFNL3, IFNLR1, IFRD1, IFRD2, IFT122, IFT140, IFT172, IFT20, IFT22, IFT25, IFT27,
IFT38, IFT43, IFT46, IFT52, IFT54, IFT56, IFT57, IFT70A, IFT70B, IFT74, IFT80, IFT81, IFT88, IFTAP, IGBP1, IGDCC3, IGDCC4, IGF1, IGF1R, IGF2, IGF2BP1, IGF2BP2, IGF2BP2-AS1, IGF2BP3, IGF2R,
IGFALS, IGFBP1, IGFBP2, IGFBP3, IGFBP4, IGFBP5, IGFBP6, IGFBP7, IGFL1, IGFL2, IGFL3, IGFLR1, IGHMBP2, IGHV3OR16-10, IGIP, IGLON5, IGSF1, IGSF10, IGSF11, IGSF21, IGSF22, IGSF23, IGSF3, IGSF5, IGSF6,
IGSF8, IGSF9, IGSF9B, IHH, IHO1, IK, IKBIP, IKBKB, IKBKE, IKBKE-AS1, IKBKG, IKZF1, IKZF2, IKZF3, IKZF4, IKZF5, IL10, IL10RA, IL10RB, IL11RA, IL12A, IL12B, IL12RB2, IL13, IL13RA1,
IL13RA2, IL15, IL15RA, IL16, IL17A, IL17B, IL17C, IL17D, IL17RA, IL17RB, IL17RC, IL17RD, IL17RE, IL18, IL18BP, IL18R1, IL18RAP, IL1A, IL1B, IL1R1, IL1R2, IL1RAP, IL1RAPL1, IL1RAPL2, IL1RN,
IL2, IL20, IL20RA, IL20RB, IL21R, IL22RA1, IL22RA2, IL23A, IL23R, IL24, IL25, IL27, IL27RA, IL2RG, IL31, IL32, IL33, IL33R, IL34, IL36A, IL36B, IL36R, IL36RN, IL37, IL3RA,
IL40, IL4I1, IL4R, IL5, IL5RA, IL6, IL6R, IL6ST, IL7, IL7R, IL9R, ILDR1, ILDR2, ILF2, ILF3, ILK, ILKAP, ILRUN, IMMP1L, IMMP2L, IMMT, IMP3, IMP4, IMPA1, IMPA2,
IMPACT, IMPDH1, IMPDH2, INA, INAVA, INCA1, INCENP, INE1, INF2, ING1, ING2, ING3, ING4, ING5, INHA, INHBA, INHBB, INHBE, INIP, INKA1, INKA2, INMT, INO80, INO80B, INO80C,
INO80D, INO80E, INPP1, INPP4A, INPP4B, INPP5A, INPP5B, INPP5D, INPP5E, INPP5F, INPP5J, INPP5K, INPPL1, INSC, INSIG1, INSIG2, INSL3, INSL5, INSM2, INSR, INSRR, INSYN1, INSYN2B, INTS1, INTS10,
INTS11, INTS12, INTS13, INTS14, INTS15, INTS2, INTS3, INTS4, INTS5, INTS6, INTS6L, INTS7, INTS8, INTS9, INTU, INVS, IP6K1, IP6K2, IP6K3, IPCEF1, IPMK, IPO11, IPO13, IPO4, IPO5,
IPO7, IPO8, IPO9, IPPK, IQCB1, IQCC, IQCE, IQCF1, IQCF5, IQCH, IQCJ, IQCK, IQGAP1, IQGAP2, IQGAP3, IQSEC1, IQSEC2, IQSEC3, IQUB, IRAG1, IRAG2, IRAK1, IRAK1BP1, IRAK2, IRAK3,
IRAK4, IREB2, IRF1, IRF2, IRF2BP1, IRF2BP2, IRF2BPL, IRF3, IRF5, IRF6, IRF7, IRF8, IRF9, IRGC, IRGQ, IRS1, IRS2, IRS4, IRX1, IRX2, IRX2-DT, IRX3, IRX5, IRX6, ISCA1,
ISCA2, ISCU, ISG15, ISG20, ISG20L2, ISL1, ISL2, ISLR, ISLR2, ISM1, ISM2, ISOC1, ISOC2, IST1, ISX, ISY1, ISYNA1, ITCH, ITFG1, ITFG2, ITGA1, ITGA11, ITGA2, ITGA3, ITGA4,
ITGA5, ITGA6, ITGA7, ITGA8, ITGA9, ITGAD, ITGAE, ITGAL, ITGAM, ITGAV, ITGAX, ITGB1, ITGB1BP1, ITGB2, ITGB3, ITGB3BP, ITGB4, ITGB5, ITGB6, ITGB7, ITGB8, ITGBL1, ITIH1, ITIH2, ITIH3,
ITIH5, ITIH6, ITLN1, ITLN2, ITM2A, ITM2B, ITM2C, ITPA, ITPK1, ITPKA, ITPKB, ITPKC, ITPR1, ITPR2, ITPR3, ITPRID1, ITPRID2, ITPRIP, ITPRIPL1, ITPRIPL2, ITSN1, ITSN2, IVD, IVL, IVNS1ABP,
IWS1, IYD, IZUMO2, IZUMO3, IZUMO4, JADE1, JADE2, JADE3, JAG1, JAG2, JAGN1, JAK1, JAK2, JAKMIP1, JAKMIP2, JAKMIP3, JAM2, JAM3, JAML, JARID2, JAZF1, JCAD, JCHAIN, JDP2, JHY,
JKAMP, JMJD1C, JMJD4, JMJD6, JMJD7, JMJD8, JMY, JOSD1, JOSD2, JPH1, JPH2, JPH3, JPH4, JPT1, JPT2, JRKL, JSRP1, JTB, JUN, JUNB, JUND, JUP, KAAG1, KALRN, KANK1,
KANK2, KANK3, KANK4, KANSL1, KANSL1L, KANSL2, KANSL3, KARS1, KASH5, KAT14, KAT2A, KAT2B, KAT5, KAT6A, KAT6B, KAT7, KAT8, KATNA1, KATNAL1, KATNAL2, KATNB1, KATNBL1, KATNIP, KAZALD1, KAZN,
KBTBD11, KBTBD12, KBTBD13, KBTBD2, KBTBD3, KBTBD4, KBTBD6, KBTBD7, KBTBD8, KCMF1, KCNA1, KCNA10, KCNA2, KCNA4, KCNA5, KCNA6, KCNAB1, KCNAB2, KCNB1, KCNB2, KCNC1, KCNC2, KCNC3, KCNC4, KCND1,
KCND2, KCND3, KCNE1, KCNE3, KCNE4, KCNE5, KCNF1, KCNG1, KCNG2, KCNG4, KCNH1, KCNH2, KCNH3, KCNH4, KCNH5, KCNH6, KCNH7, KCNH8, KCNIP1, KCNIP3, KCNIP4, KCNJ1, KCNJ10, KCNJ12, KCNJ13,
KCNJ15, KCNJ16, KCNJ2, KCNJ3, KCNJ4, KCNJ5, KCNJ5-AS1, KCNJ6, KCNJ8, KCNK1, KCNK10, KCNK13, KCNK15, KCNK16, KCNK2, KCNK3, KCNK5, KCNK6, KCNMA1, KCNMB1, KCNMB2, KCNMB3, KCNMB4, KCNN2, KCNN3,
KCNN4, KCNQ1, KCNQ2, KCNQ3, KCNQ4, KCNQ5, KCNRG, KCNS1, KCNS2, KCNS3, KCNT1, KCNT2, KCNV2, KCTD1, KCTD10, KCTD11, KCTD12, KCTD13, KCTD14, KCTD15, KCTD16, KCTD17, KCTD18, KCTD19, KCTD2,
KCTD20, KCTD21, KCTD3, KCTD4, KCTD5, KCTD6, KCTD7, KCTD8, KCTD9, KDELR1, KDELR2, KDELR3, KDF1, KDM1A, KDM1B, KDM2A, KDM2B, KDM3A, KDM3B, KDM4A, KDM4B, KDM4C, KDM4D, KDM4E, KDM5A,
KDM5B, KDM5C, KDM5D, KDM6A, KDM6B, KDM7A, KDM8, KDR, KDSR, KEAP1, KEL, KERA, KGD4, KHDC3L, KHDC4, KHDRBS1, KHDRBS2, KHDRBS3, KHK, KHNYN, KHSRP, KIAA0232, KIAA0319, KIAA0319L, KIAA0513,
KIAA0586, KIAA0753, KIAA0825, KIAA0930, KIAA1143, KIAA1191, KIAA1217, KIAA1328, KIAA1549, KIAA1549L, KIAA1586, KIAA1614, KIAA1671, KIAA1755, KIAA1958, KIAA2013, KICS2, KIDINS220, KIF11, KIF12, KIF13A, KIF13B, KIF14, KIF15, KIF16B,
KIF17, KIF18A, KIF18B, KIF19, KIF1A, KIF1B, KIF1C, KIF20A, KIF20B, KIF21A, KIF21B, KIF22, KIF23, KIF24, KIF25, KIF26A, KIF26B, KIF27, KIF2A, KIF2B, KIF2C, KIF3A, KIF3B, KIF3C, KIF4A,
KIF4B, KIF5A, KIF5B, KIF5C, KIF6, KIF7, KIF9, KIFAP3, KIFBP, KIFC1, KIFC2, KIFC3, KIN, KIR3DX1, KIRREL1, KIRREL2, KIRREL3, KIT, KITLG, KL, KLB, KLC1, KLC2, KLC3, KLC4,
KLF1, KLF10, KLF11, KLF12, KLF13, KLF14, KLF15, KLF16, KLF17, KLF2, KLF3, KLF4, KLF5, KLF6, KLF7, KLF8, KLF9, KLHDC1, KLHDC10, KLHDC2, KLHDC3, KLHDC4, KLHDC7A, KLHDC7B, KLHDC8A,
KLHDC8B, KLHDC9, KLHL1, KLHL11, KLHL12, KLHL13, KLHL14, KLHL15, KLHL17, KLHL18, KLHL2, KLHL20, KLHL21, KLHL22, KLHL23, KLHL24, KLHL25, KLHL26, KLHL27, KLHL28, KLHL29, KLHL3, KLHL30, KLHL31, KLHL32,
KLHL33, KLHL34, KLHL35, KLHL36, KLHL38, KLHL4, KLHL40, KLHL41, KLHL42, KLHL5, KLHL6, KLHL7, KLHL8, KLHL9, KLK1, KLK10, KLK13, KLK14, KLK15, KLK5, KLK6, KLK7, KLK8, KLK9, KLKB1,
KLLN, KLRB1, KLRC3, KLRC4, KLRG1, KLRG2, KLRK1, KM-PA-2, KMO, KMT2A, KMT2C, KMT2D, KMT2E, KMT5A, KMT5B, KMT5C, KNCN, KNDC1, KNG1, KNL1, KNOP1, KNSTRN, KNTC1, KPLCE, KPNA1,
KPNA2, KPNA3, KPNA4, KPNA5, KPNA6, KPNA7, KPNB1, KPRP, KPTN, KRABD1, KRABD2, KRABD3, KRABD4, KRABD5, KRAS, KRCC1, KREMEN1, KRI1, KRIT1, KRR1, KRT1, KRT10, KRT10-AS1, KRT12, KRT13,
KRT14, KRT15, KRT16, KRT17, KRT18, KRT19, KRT2, KRT20, KRT222, KRT23, KRT24, KRT25, KRT26, KRT27, KRT28, KRT3, KRT31, KRT32, KRT33A, KRT33B, KRT34, KRT35, KRT36, KRT37, KRT38,
KRT39, KRT4, KRT40, KRT5, KRT6A, KRT6B, KRT6C, KRT7, KRT71, KRT72, KRT73, KRT74, KRT75, KRT76, KRT77, KRT78, KRT79, KRT8, KRT80, KRT81, KRT82, KRT83, KRT84, KRT85, KRT86,
KRT9, KRTAP15-1, KRTAP2-1, KRTAP2-2, KRTAP2-3, KRTAP2-4, KRTAP20-3, KRTAP20-4, KRTAP21-3, KRTAP22-2, KRTAP23-1, KRTAP24-1, KRTAP27-1, KRTAP3-1, KRTAP3-2, KRTAP3-3, KRTAP4-2, KRTAP4-4, KRTAP4-7, KRTAP5-4, KRTAP8-1, KRTAP9-1, KRTAP9-2, KRTAP9-3, KRTAP9-4,
KRTAP9-7, KRTAP9-8, KRTAP9-9, KRTCAP2, KRTCAP3, KSR1, KSR2, KTI12, KTN1, KTN1-AS1, KXD1, KY, KYAT1, KYAT3, KYNU, L1CAM, L1TD1, L2HGDH, L3HYPDH, L3MBTL1, L3MBTL2, L3MBTL3, L3MBTL4, LACC1, LACTB,
LACTB2, LAD1, LAGE3, LAIR1, LAMA1, LAMA2, LAMA3, LAMA4, LAMA5, LAMB1, LAMB2, LAMB3, LAMB4, LAMC1, LAMC2, LAMC3, LAMP1, LAMP2, LAMP5, LAMTOR1, LAMTOR2, LAMTOR3, LAMTOR4, LAMTOR5, LANCL1,
LANCL2, LAP3, LAPTM4A, LAPTM4B, LAPTM5, LARGE1, LARGE2, LARP1, LARP1B, LARP4, LARP4B, LARP6, LARP7, LARS1, LARS2, LAS1L, LASP1, LAT, LAT2, LATS1, LATS2, LAX1, LAYN, LBH, LBP,
LBR, LBX1, LBX2, LCA5, LCA5L, LCAT, LCE1D, LCE3D, LCE3E, LCE5A, LCK, LCLAT1, LCMT1, LCMT2, LCN10, LCN12, LCN2, LCN8, LCNL1, LCOR, LCORL, LCP1, LCP2, LCT, LDAF1,
LDAH, LDB1, LDB2, LDB3, LDHA, LDHAL6A, LDHAL6B, LDHB, LDHC, LDHD, LDLR, LDLRAD2, LDLRAD3, LDLRAD4, LDLRAP1, LDOC1, LEAP2, LECT2, LEF1, LEFTY1, LEFTY2, LELP1, LEMD1, LEMD2, LEMD3,
LENEP, LENG1, LENG8, LENG9, LEO1, LEP, LEPR, LEPROT, LEPROTL1, LETM1, LETM2, LETMD1, LEUTX, LFNG, LGALS1, LGALS12, LGALS2, LGALS3, LGALS3BP, LGALS4, LGALS7, LGALS8, LGALS9, LGALS9B, LGALS9C,
LGALSL, LGI1, LGI2, LGI3, LGI4, LGMN, LGR4, LGR5, LGR6, LGSN, LHB, LHCGR, LHFPL2, LHFPL3, LHFPL4, LHFPL5, LHFPL6, LHFPL7, LHPP, LHX1, LHX2, LHX5, LHX6, LHX8, LHX9,
LIAS, LIAT1, LIF, LIFR, LIG1, LIG3, LIG4, LILRA4, LILRB2, LILRB4, LILRB5, LIMA1, LIMCH1, LIMD1, LIMD2, LIME1, LIMK1, LIMK2, LIMS1, LIMS2, LIMS4, LIN28A, LIN28B, LIN52, LIN54,
LIN7A, LIN7B, LIN7C, LIN9, LINC01545, LINC01548, LINC01549, LINC01555, LINC01556, LINC01558, LINC01560, LINC01561, LINC01565, LINC01588, LINC01590, LINC01599, LINC01600, LINC01620, LINC02089, LINC02692, LINC02693, LINC02694, LINC02868, LINC02871, LINC02872,
LINC02875, LINC02897, LINC02898, LINC02902, LINC02903, LINC02907, LINC02914, LINC03042, LINC03122, LINC03124, LINGO1, LINGO2, LINGO3, LINGO4, LINS1, LIPA, LIPC, LIPE, LIPF, LIPG, LIPH, LIPI, LIPJ, LIPK, LIPM,
LIPN, LIPT1, LIPT2, LITAF, LIX1, LIX1L, LKAAEAR1, LL0XNC01-19D8, LLGL1, LLGL2, LLPH, LMAN1, LMAN1L, LMAN2, LMAN2L, LMBR1, LMBR1L, LMBRD1, LMBRD2, LMCD1, LMF1, LMF2, LMLN, LMNA, LMNB1,
LMNB2, LMNTD1, LMNTD2, LMO2, LMO3, LMO4, LMO7, LMO7DN, LMOD1, LMOD3, LMTK1, LMTK2, LMTK3, LMX1A, LMX1B, LNP1, LNPEP, LNPK, LNX1, LNX2, LOC100128264, LOC100128374, LOC100129307, LOC100130015, LOC100131514,
LOC100132247, LOC100132731, LOC100134091, LOC100286914, LOC100288332, LOC100288336, LOC100288966, LOC100506127, LOC100506302, LOC100652824, LOC100653515, LOC100996378, LOC100996584, LOC100996643, LOC101059935, LOC101060360, LOC101060440, LOC101060698, LOC124907423, LOC151174, LOC152586, LOC388813, LOC389199, LOC389603, LOC400891,
LOC728741, LOC728763, LOC729974, LOC81691, LOH12CR2, LONP1, LONP2, LONRF1, LONRF2, LONRF3, LOX, LOXHD1, LOXL1, LOXL2, LOXL3, LOXL4, LPA, LPAR1, LPAR2, LPAR3, LPAR4, LPAR5, LPAR6, LPCAT1, LPCAT2,
LPCAT3, LPCAT4, LPGAT1, LPIN1, LPIN2, LPIN3, LPL, LPP, LPXN, LRAT, LRATD1, LRATD2, LRBA, LRCH1, LRCH2, LRCH3, LRCH4, LRFN2, LRFN3, LRFN4, LRG1, LRGUK, LRIF1, LRIG1, LRIG2,
LRIG3, LRIT1, LRIT2, LRIT3, LRMDA, LRP1, LRP10, LRP11, LRP12, LRP1B, LRP2, LRP2BP, LRP3, LRP4, LRP5, LRP5L, LRP6, LRP8, LRPAP1, LRPPRC, LRR1, LRRC1, LRRC10, LRRC14, LRRC14B,
LRRC15, LRRC17, LRRC18, LRRC19, LRRC2, LRRC20, LRRC23, LRRC25, LRRC26, LRRC27, LRRC28, LRRC3, LRRC31, LRRC32, LRRC34, LRRC36, LRRC37A, LRRC37A2, LRRC37A3, LRRC37B, LRRC39, LRRC3B, LRRC4, LRRC40, LRRC41,
LRRC42, LRRC43, LRRC45, LRRC46, LRRC47, LRRC49, LRRC4B, LRRC4C, LRRC52, LRRC53, LRRC55, LRRC56, LRRC57, LRRC58, LRRC59, LRRC61, LRRC63, LRRC66, LRRC69, LRRC7, LRRC70, LRRC71, LRRC72, LRRC73, LRRC74A,
LRRC75A, LRRC75B, LRRC8A, LRRC8B, LRRC8C, LRRC8D, LRRC9, LRRCC1, LRRD1, LRRFIP1, LRRFIP2, LRRIQ1, LRRIQ3, LRRIQ4, LRRK1, LRRK2, LRRN1, LRRN2, LRRN3, LRRN4, LRRN4CL, LRRTM1, LRRTM2, LRRTM3, LRSAM1,
LRTM1, LRTM2, LRTM3, LRTOMT, LRWD1, LSAMP, LSG1, LSM1, LSM10, LSM11, LSM12, LSM14B, LSM2, LSM3, LSM4, LSM5, LSM6, LSM7, LSMEM1, LSMEM2, LSP1, LSR, LSS, LST1, LTA4H,
LTAP1, LTB, LTB4R, LTBP1, LTBP2, LTBP3, LTBP4, LTBR, LTC4S, LTF, LTK, LTN1, LTO1, LTV1, LUC7L, LUC7L2, LUC7L3, LUM, LURAP1, LURAP1L, LUZP1, LUZP2, LVRN, LXN, LY6E,
LY6G5B, LY6K, LY6S-AS1, LY75-CD302, LY86, LY9, LY96, LYAR, LYG1, LYG2, LYL1, LYLDT1, LYNX1, LYPD1, LYPD2, LYPD3, LYPD5, LYPD6, LYPD6B, LYPLA1, LYPLA2, LYPLAL1, LYRM1, LYRM4, LYRM7,
LYRM9, LYSET, LYSMD1, LYSMD2, LYSMD3, LYSMD4, LYST, LYVE1, LYZ, LYZL1, LYZL2, LYZL4, LZIC, LZTFL1, LZTR1, LZTS1, LZTS2, LZTS3, M1AP, M6PR, MAB21L1, MAB21L2, MAB21L3, MAB21L4, MACC1,
MACF1, MACIR, MACO1, MACROD1, MACROD2, MACROH2A1, MACROH2A2, MAD1L1, MAD2L1, MAD2L1BP, MAD2L2, MADD, MAEA, MAEL, MAF, MAF1, MAFB, MAFF, MAFG, MAFK, MAG, MAGEA1, MAGEA10, MAGEA11, MAGEA4,
MAGEA8, MAGEB1, MAGEB10, MAGEB17, MAGEB18, MAGEB4, MAGEB5, MAGEB6, MAGEC1, MAGEC3, MAGED1, MAGED2, MAGED4B, MAGEE1, MAGEE2, MAGEF1, MAGEH1, MAGI1, MAGI2, MAGI3, MAGIX, MAGOH, MAGOHB, MAGT1, MAIP1,
MAJIN, MAK, MAK16, MAL, MALL, MALRD1, MALSU1, MALT1, MAMDC2, MAMDC4, MAML1, MAML2, MAML3, MAMLD1, MAMSTR, MAN1A1, MAN1A2, MAN1B1, MAN1C1, MAN2A1, MAN2A2, MAN2B1, MAN2B2, MAN2C1, MANBA,
MANBAL, MANEA, MANEAL, MANF, MANSC1, MANSC4, MAOA, MAOB, MAP10, MAP1A, MAP1B, MAP1LC3A, MAP1LC3B, MAP1LC3B2, MAP1S, MAP2, MAP2K1, MAP2K2, MAP2K3, MAP2K4, MAP2K5, MAP2K6, MAP2K7, MAP3K1, MAP3K10,
MAP3K11, MAP3K12, MAP3K13, MAP3K15, MAP3K19, MAP3K2, MAP3K20, MAP3K21, MAP3K3, MAP3K4, MAP3K5, MAP3K6, MAP3K7, MAP3K7CL, MAP3K8, MAP3K9, MAP4, MAP4K1, MAP4K2, MAP4K3, MAP4K4, MAP4K5, MAP6, MAP6D1, MAP7,
MAP7D1, MAP7D2, MAP7D3, MAP9, MAPDA, MAPK1, MAPK10, MAPK11, MAPK12, MAPK13, MAPK14, MAPK15, MAPK1IP1L, MAPK3, MAPK4, MAPK6, MAPK7, MAPK8, MAPK8IP1, MAPK8IP2, MAPK8IP3, MAPK9, MAPKAP1, MAPKAPK2, MAPKAPK3,
MAPKAPK5, MAPKBP1, MAPRE1, MAPRE2, MAPRE3, MAPT, MARCHF1, MARCHF10, MARCHF2, MARCHF3, MARCHF4, MARCHF5, MARCHF6, MARCHF7, MARCHF8, MARCHF9, MARCKS, MARCKSL1, MARF1, MARK1, MARK2, MARK3, MARK4, MARS1, MARS2,
MARVELD2, MARVELD3, MAS1, MASP1, MASP2, MAST1, MAST2, MAST3, MAST4, MASTL, MAT1A, MAT2A, MAT2B, MATCAP1, MATCAP2, MATK, MATN1, MATN2, MATR3, MAU2, MAVS, MAX, MAZ, MB, MB21D2,
MBD1, MBD2, MBD3, MBD3L1, MBD3L2, MBD3L3, MBD3L4, MBD3L5, MBD4, MBD5, MBD6, MBIP, MBL2, MBLAC2, MBNL1, MBNL2, MBNL3, MBOAT1, MBOAT2, MBOAT7, MBP, MBTD1, MBTPS1, MBTPS2, MC4R,
MC5R, MCAM, MCAT, MCC, MCCC1, MCCC2, MCCD1, MCEE, MCEMP1, MCF2, MCF2L, MCF2L2, MCFD2, MCHR1, MCIDAS, MCL1, MCM10, MCM2, MCM3, MCM3AP, MCM4, MCM5, MCM6, MCM7, MCM8,
MCM9, MCMBP, MCOLN1, MCOLN2, MCOLN3, MCPH1, MCRIP1, MCRIP2, MCRS1, MCTP1, MCTP2, MCTS1, MCU, MCUB, MCUR1, MDC1, MDFI, MDFIC, MDGA1, MDGA2, MDH1, MDH1B, MDH2, MDK, MDM2,
MDM4, MDN1, MDP1, MDS2, ME1, ME2, ME3, MEA1, MEAF6, MEAK7, MECP2, MECR, MED1, MED10, MED11, MED12, MED12L, MED13, MED13L, MED14, MED15, MED16, MED17, MED18, MED19,
MED20, MED21, MED22, MED23, MED24, MED25, MED26, MED27, MED28, MED29, MED30, MED31, MED4, MED6, MED7, MED8, MED9, MEDAG, MEF2A, MEF2C, MEF2D, MEGF10, MEGF11, MEGF6, MEGF8,
MEGF9, MEI1, MEIG1, MEIOB, MEIOC, MEIOSIN, MEIS1, MEIS2, MEIS3, MELK, MELTF, MEN1, MEOX1, MEP1A, MEP1B, MEPCE, MEPE, MERTK, MESD, MESP1, MEST, MET, METAP1, METAP1D, METAP2,
METRN, METRNL, METTL1, METTL13, METTL14, METTL15, METTL16, METTL17, METTL18, METTL21A, METTL21C, METTL22, METTL23, METTL24, METTL25, METTL25B, METTL26, METTL27, METTL2A, METTL2B, METTL3, METTL4, METTL5, METTL6, METTL8,
METTL9, MEX3C, MEX3D, MFAP1, MFAP2, MFAP3, MFAP3L, MFAP4, MFAP5, MFF, MFGE8, MFHAS1, MFN1, MFN2, MFNG, MFRP, MFSD1, MFSD11, MFSD12, MFSD2A, MFSD2B, MFSD6, MFSD6L, MFSD8, MGA,
MGAT1, MGAT2, MGAT3, MGAT4A, MGAT4B, MGAT4C, MGAT5, MGAT5B, MGLL, MGME1, MGMT, MGP, MGRN1, MGST1, MGST2, MGST3, MIA2, MIA3, MIB1, MIB2, MICAL1, MICAL2, MICAL3, MICALL1, MICALL2
